Organism: Homo sapiens
Source: Harmonizome dataset GeneRIF Biological Term Annotations
Set type: biological term
Association: gene-biological term associations from literature-supported statements describing functions of genes
Measurement: association by literature curation

Genes (130):
PI4K2A, SLC2A7, ZG16B, ELMOD2, PGM2, NAT1, CRP, PRDX2, YARS2, PI4KB, TP53, ADAMTS13, PDZD4, MASTL, SLC22A2, STAT3, HNF4A, SLC17A8, NOD2, SMARCB1, ACTN3, MCU, RXFP1, HSPA9, MCM4,
ALAS2, DHX35, TARDBP, NENF, RIGI, CRB3, SLC5A8, PRMT1, TMSB15A, SFXN4, DTNBP1, AR, HNRNPA1, GPR143, COX18, STAT1, NUP160, GPR107, MYCN, GPR108, SLC5A5, EGFR, CDK8, TKTL1, TLE1,
EN1, BCL2, CD200R1, STAT5A, NUP58, PRKCI, MLANA, KCNA5, PLIN3, PKD2, GATA1, PTK2B, NAT2, CCL19, HIF1A, ACP3, PKD2L1, SIGLEC14, CTXN3, TOR1A, CENPA, BCHE, B4GALNT2, ADRB2, PROX1,
PLEKHA8, FNBP1, SLC52A1, PRDM14, HDAC7, JMJD1C, SPRY1, WDR83, AIP, TMSB15B, SAT2, NAA11, ZFP57, CCL21, AMACR, NR4A2, PHYH, PARD6A, CDK3, TKT, STAU1, PNPLA4, ABCC10, HMGA2, RACK1,
PAX5, POU5F1, SRSF2, IKZF1, CLDN23, ABL1, CALM3, SIGLEC5, DDB2, APOE, ASRGL1, DNLZ, GARS1, STAT5B, HSPA6, GPX1, BAK1, POLG, REN, GSX2, CDK11B, S1PR5, COX19, FARSB, EGF,
SAT1, IDH3B, PRDX1, NR2F2, SRD5A1

Gene set: identity
